ASCL3 (achaete-scute family bHLH transcription factor 3)
Homo sapiens, ChEA3 tissue library, osteoblast

Content: genes co-expressed with the factor in samples of this tissue

Co-expressed genes (300):
CTD-2224J9.7, OR4A7P, ZNF861P, HNRNPA1P31, EIF4EBP2P1, IGKJ3, RP11-162D9.1, RP11-681H10.1, RP11-753G20.2, PLSCR5, AC009414.1, ZNF519P4, IGHV3-23, WBP1LP8, TUBB8P3, LYPLA1P2, SLC25A39P2, IGHM, IGKV3-15, KATNBL1P3, IGKV1D-39, ADGRF5P2, TMT1AP1, BTBD6P1, RP11-206P5.1,
MS4A1, IGHV1OR15-6, TIMD4, RP5-964H19.2, DYNLL1P4, AC092580.1, ARL4AP1, L1TD1, RP11-109M19.4, RP5-837I24.1, RP11-216M21.4, RP11-107C10.1, LRFN5, NCF1C, RP11-147K6.1, PLEK, RP11-349A22.2, IGKC, MTND1P3, IGLV8-61, RP11-329N22.2, CHIT1, AC008173.1, LHX2, MZT1P1,
TP53TG3E, RP11-416H1.1, OR51B5, RP11-486E2.1, AC005041.11, RP11-325L12.3, AC108032.1, RP11-436J20.1, DUX4L27, SNRPCP11, RP11-345J4.1, RP11-958J22.2, RP11-472E5.3, RP11-347H15.2, RP4-655L22.4, RP11-139F4.2, CTD-2353N24.1, PRSS41, RP11-529J17.1, SFTPA1, GCM2, HMGN3P1, ZNF209P, MTCO1P12, GHC-210E9.2,
RP11-382B18.3, AC093166.2, FABP5P3, RP11-63P12.2, ASB17, UBTFL11, BTG1P1, VWFP1, PTPN2P2, PRAC1, AC004692.5, ADAMTS8, RP11-383G10.1, RP11-628J14.1, RP11-6F2.3, RP11-693J15.3, RP11-404E12.1, AL022578.1, ZNF285CP, VDAC3P1, RPL21P54, TEDDM1, SLAMF1, MTND4P24, RPL23AP94,
SPDYE2B, RPS3AP54, RP11-576N17.3, SIX3, AC073465.3, SLURP1, SAXO2, HNRNPA3P12, CACNG1, RP11-963H4.2, RPS3AP46, CCL18, MZT1P2, UBTFL9, AC091493.1, AMY2A, AQP9, RP11-58K22.2, RP11-293B7.1, GS1-531I17.3, NUTM2E, HNF1B, RPS4XP7, AC007283.4, RPL12P24,
IFNL3P1, RP11-562I5.1, RPGRIP1, CTD-3138B18.4, MSI1, AC096775.2, TRIM64FP, IGKV3OR2-268, PRAC2, HMGN2P20, BX842568.1, AQP7P3, GRIN2A, RSL24D1P3, MAGEE2, PPM1N, CTD-2285G11.1, AC017078.1, TBR1, UBXN10, RP11-819M15.1, RP11-566F5.1, TPT1P2, CCKBR, SCUBE1,
ZIC3, FCER2, RP11-236F9.2, NOVA1, RP11-93O14.1, EIF3KP1, DISP3, AC006960.5, PPFIA2, RP1-127B20.4, NMUR2, HMGB1P44, CACNG2, MTHFD2P1, TM4SF19-DYNLT2B, TJP2, PCBP3, LILRB1, FFAR2, KLHL32, SYF2P2, Z83313.1, RP11-467L19.8, RP13-565O16.2, ACE2,
HNRNPA1P23, APOBR, VEZF1P1, CNTN3, CDH19, OVOL3, AC079781.5, RP11-1277A3.2, CTA-246H3.8, LRTM1, HMGN1P14, UTS2, NUTF2P2, ADRB1, CSNK2A3, RP11-91I11.1, HMGB1P11, AC006509.4, RP11-166J22.1, FGF8, SELL, ZNF723, PFN1P3, RP11-746P2.3, INIP,
OCSTAMP, INSM1, RP11-293A21.2, ATP4B, GDF10, AIG1P1, CASP5, CD48, CTB-47B11.1, SNRPEP5, RP11-586K12.13, PRR13P3, AC008686.1, RNGTTP1, CDC42P4, USP27X, HMGN1P18, C1QL2, RP11-540B6.3, RP11-93O17.2, PTGER2, ADAMTS18, DCAF12L2, OR8B5P, RP11-43P5.1,
STEAP4, CD53, HPGDS, ABC7-42418200C9.1, SERPINF1, CYP4F25P, RP11-366M4.8, EFNB1, HNRNPA1P42, RP11-350E12.6, LYG1, PRKCB, TSPAN32, BAHCC1, LCP2, DPP6, AC099535.4, RPS4XP17, RPL21P110, RP11-343C2.7, LMO3, RP11-82K18.2, AC004386.4, RP11-26J3.4, TSHR,
RP11-481N16.1, TMEM196, CXADRP1, CH17-262O2.1, MMP7, EIF4A1P8, LIPI, TSPAN8, SLC8B1, RP11-350G24.2, MINAR2, PCDHB18P, RPL12P25, IMMTP1, ADRA2A, VSNL1, ELAVL3, GMPSP1, RAD51AP2, RP1-161C16.1, AC145141.1, OR8B7P, CCDC170, TRIM45, HCG22,
SCML2P1, KHDRBS2, SULT1E1, RP11-216L13.21, RP11-474L23.3, AC016708.2, FABP4, SCARA3, AC138028.1, RP3-435K13.1, SLC7A2, LAP3P1, RP5-1041C10.3, KLHL34, MTND5P24, RP11-100E13.3, EXTL2P1, RP11-430A19.2, OR7E102P, CYP4F27P, CTC-444N24.9, S100A9, FAM220CP, SEM1P1, RP11-535I24.2
